# RNA 2'-O-methyltransferase activity

Organism: Homo sapiens
Source: Harmonizome dataset GO Molecular Function Annotations 2025
Set type: molecular function
Association: gene-molecular function associations from curated gene annotations
Measurement: association by literature curation

Genes (7):
- BCDIN3D (BCDIN3 domain containing RNA methyltransferase)
- FTSJ1 (FtsJ RNA 2'-O-methyltransferase 1)
- FTSJ3 (FtsJ RNA 2'-O-methyltransferase 3)
- HENMT1 (HEN methyltransferase 1)
- MRM1 (mitochondrial rRNA methyltransferase 1)
- MRM2 (mitochondrial rRNA methyltransferase 2)
- MRM3 (mitochondrial rRNA methyltransferase 3)

Link: http://amigo.geneontology.org/amigo/term/GO:0062105
